# glutathione synthase activity

Organism: Arabidopsis thaliana
Source: Gene Ontology annotations
Aspect: molecular function
Evidence codes: IBA biological aspect of ancestor; IDA direct assay; IEA electronic annotation

Catalysis of the reaction: L-gamma-glutamyl-L-cysteine + ATP + glycine = ADP + glutathione + 2 H+ + phosphate.

Genes annotated directly (1):
- GSH2 (glutathione synthetase 2): enables, IDA PMID:15302873; IEA; IBA

Identifier: GO:0004363
Parent terms: is a acid-amino acid ligase activity; is a non-ribosomal peptide synthetase activity
